hyaloid vein
Danio rerio, Alliance of Genome Resources curated wild-type expression

Vein internal to the eye.

Identifier: ZFA:0005047
Synonyms: hyaloid veins
Parent terms: is a vein; part of hyaloid vessel
Aspect: zebrafish anatomy

Genes expressed here (2):
- cldn5a (claudin 5a): (Hatching:Pec-fin, RNA in situ) PMID:20653957; (Pharyngula:Prim-25, RNA in situ) PMID:20653957; 1 more
- cldn5b (claudin 5b): (Hatching:Long-pec, RNA in situ) PMID:20653957
